protein-succinyllysine desuccinylase activity
Aspergillus nidulans FGSC A4, Gene Ontology annotations

Catalysis of the reaction: N(6)-succinyl-L-lysyl-[protein] + NAD+ + H2O = 2''-O-succinyl-ADP-D-ribose + nicotinamide + L-lysyl-[protein].

Identifier: GO:0036055
Synonyms: peptidyl-succinyllysine desuccinylase activity
Parent terms: is a NAD-dependent protein lysine deacylase activity
Aspect: molecular function
Evidence codes: IBA biological aspect of ancestor; IEA electronic annotation

Genes annotated directly (1):
- ANIA_01782 (SIR2 family NAD-dependent protein deacylase): enables, IBA; IEA
